Organism: Homo sapiens
Source: Probes & Drugs

Targets (4):
- KDM8 (lysine demethylase 8 (putative)): biochemical pActivity 4.54
- BBOX1 (gamma-butyrobetaine hydroxylase 1): biochemical pActivity 7.0
- EGLN1 (egl-9 family hypoxia inducible factor 1): inhibitor; biochemical pActivity 6.42; drug target
- ASPH (aspartate beta-hydroxylase): biochemical pActivity 5.02

Compound: Enarodustat
